Gene list: DDR1 -> NF-kB Signaling
Species: Homo sapiens
Database: Enrichr library Elsevier Pathway Collection
Set type: genes taking part in a curated pathway
Resource: http://www.transgene.ru/disease-pathways/

Genes (12):
MAP3K7, NFKBIA, COL11A1, TAB1, DDR1, COL5A2, TRAF6, COL3A1, COL2A1, AKT1, MAPK14, SHC1
